ceramide transfer activity
Bos taurus, Gene Ontology annotations

Removes a ceramide from a membrane or a monolayer lipid particle, transports it through the aqueous phase while protected in a hydrophobic pocket, and brings it to an acceptor membrane or lipid particle.

Identifier: GO:0120017
Synonyms: ceramide carrier activity
Parent terms: is a sphingolipid transfer activity
Child terms with annotated genes: cerebroside transfer activity (1); ceramide 1-phosphate transfer activity (6)
Aspect: molecular function
Evidence codes: IBA biological aspect of ancestor; IEA electronic annotation

Genes annotated directly (3):
- CERT1 (ceramide transporter 1): enables, IEA
- PHETA2 (PH domain containing endocytic trafficking adaptor 2): enables, IBA
- PLEKHJ1 (pleckstrin homology domain containing J1): enables, IBA

Further genes annotated to more specific terms (5):
CPTP, GLTP, GLTPD2, MTTP, PLEKHA8
